microRNA set: specific granule membrane
Species: Homo sapiens
Database: miEAA, miRPathDB GO Cellular component mature

microRNAs (2):
hsa-miR-155-5p, hsa-miR-34a-5p
